Relations of Homo sapiens MMP15 in MSigDB transcription factor motif sets, through Pathway Commons

MMP15 has its expression controlled by GTF2A1; GTF2A2; MAZ; MYOD1; OR5I1; TCF3; ZBTB14.